# NONMMUG014671

Organism: Mus musculus
Source: miEAA, NPInter precursor

microRNAs (2):
- mmu-mir-21a
- mmu-mir-224
